Transcription factor: CGGBP1 (CGG triplet repeat binding protein 1)
Species: Homo sapiens
Database: ChEA3 tissue library, fibroblast
Content: genes co-expressed with the factor in samples of this tissue

Co-expressed genes (300):
RP1-28C20.1, KHDC1P1, OR52B5P, CTC-398G3.1, RP1-95L4.2, MTCO1P11, ZNF839P1, RPS12P5, NARS1P2, AF131215.1, KIF5B, FOXA1, NF1P6, AC011290.5, RPS23P5, XPOT, MAP7D2, SNRPCP5, PSMD10P1, VHL, PYY2, TASOR, HAUS6, TMOD2, ZNF641,
NR1D2, ZNF664, ZNF24, PJA2, USP1, RP11-333E13.2, BTBD1, FBXL3, RP11-108B14.1, HSPA13, RNF11, USP25, BNIP3P40, ARHGAP5, PI4KAP1, FEM1B, DESI2, CTB-134H23.2, STT3B, AC010150.1, FAM199X, KIAA0040, ZRANB2, MIB1, NSMAF,
RP11-713C19.1, AC010095.6, FBXW11, TCEA1, TMEM123, RPS3AP3, GLO1, CEBPG, SCAF8, CTD-3214H19.12, DEFB109B, TMX3, PPP4R2, ATF4, LMBR1, EIF1AX, BMI1, RLIM, CLIC4, EXOC4, APPL1, GNG12, SMAD5, RNF138, TBC1D3G,
ZMYM6, RPRD1A, CAPN11, FUBP3, FRA10AC1, RAB6A, SF3B1, MATR3, RPL12P47, ZHX1, MAPK6P2, IFRD1, TIGD7, DIS3, SPAG9, CTDSPL2, PGAM1P6, ANGEL2, GABPA, TM9SF3, RLF, PRSS2, CSNK1G3, PPIAL4E, SP3,
CEP120, CFAP20, CFAP97, PRKD3, SRSF1, THUMPD3, ABCD3, CREBZF, TBCEL, CAND1, SEC23A, DDX3X, PPP3CB, TAS1R3, PANK3, RBBP8, RC3H2, CCDC117, GPBP1, FBXO10, NAA30, TXLNG, KLHL9, DPY19L4, ALX3,
HEY1, RADX, STK3, PRP4K, CDC37L1, CANX, RBL2, SLC30A9, DCK, NCKAP1, BARHL2, LIN9, ZNF768, U2SURP, TOP2B, ACBD3, EIF2AK2, RANBP2, FBXO28, GNAI3, ELMOD2, RPL21P66, PRKAR1A, RYBP, GALNT1,
PRDM13, RB1, RALGAPA1, PKN2, CLTC, DEK, TTC3, TRAF2, GOLPH3, RAP2A, NUDT21, RIMOC1, PDIK1L, AMOT, MIS12, NAA50, LPIN2, REN, EGLN1, DDX17, PCGF5, CAPN7, PRKAA1, TMED10, ZBTB33,
POU4F1, C12orf43, DHX40, AZIN1, HLTF, RGS22, RP11-46A10.6, BACH1, RRM2B, CAPRIN1, HSPH1, MKRN1, RP11-367G18.2, PPP4R3B, LNPEP, ROCK1, MYO1B, GABRE, DYNLL1P7, EIF4G2, CELP, LMBRD2, LANCL1, SLAIN1, TMEM65,
PSEN1, MTPN, SCYL2, ARGLU1, GOPC, PDS5A, ACBD5, ZNF146, MED13, ZMYND11, RBM27, KLF12, RDX, EN2, CDX2, TM9SF2, ARL5B, EFR3A, FRRS1, NAB1, BTBD10P1, SUB1, RABEP1, SREK1IP1, SHOC2,
ZDHHC20, E2F6P4, PDX1, CTNNB1, ZNF148, CERS6, PNRC2, PLS3, LYSMD3, TOMM20, TRAPPC8, B4GALT3, SLC39A6, HECTD1, MBNL1, RAD23B, NUP133, KIDINS220, DHX29, CFAP43, LSM3P4, PPP1CC, EXOC5, OR2C3, BPNT2,
SMCHD1, URAHP, ALG10B, OXR1, PDCD6IP, USP12, FAM91A1, ZBTB11, PAIP1, MIER3, CCSAP, BLTP1, RB1CC1, SMIM13, CMPK1, XPO1, KIFAP3, DDX6, YTHDF3, CRY1, FAR1, ATP11B, UBL3, ACSL3, THAP12,
USP48, HOXD13, ABHD13, TRIM23, NKRF, TMPO, TFG, GNA13, EIF5, ZMAT3, BBS10, CDC7, PPP4R3A, ACAP2, LBX1, HACE1, RPL21P67, LYPLAL1, TBC1D3H, UBE2D3, LPGAT1, API5, AKAP11, NBN, NRAS
